Set: positive regulation of peptidyl-serine phosphorylation (GO:0033138)
Species: Drosophila melanogaster
Database: FlyEnrichr library GO Biological Process GeneRIF Predicted zscore
Set type: genes predicted for the term from their co-expression with genes already linked to it

Genes (58):
- 18w (18 wheeler)
- bowl (brother of odd with entrails limited)
- Btk (Bruton tyrosine kinase)
- Cep135 (Centrosomal protein 135kDa)
- Chro (Chromator)
- ci (cubitus interruptus)
- CtBP (C-terminal Binding Protein)
- DCP2 (Decapping protein 2)
- Delta (delta)
- Dlish (Dachs ligand with SH3s)
- dlp (dally-like)
- drl (derailed)
- ds (dachsous)
- ec (echinus)
- ed (echinoid)
- enok (enoki mushroom)
- Fas3 (Fasciclin 3)
- fj (four-jointed)
- ft (fat)
- fz2 (frizzled 2)
- grh (grainy head)
- gukh (GUK-holder)
- ihog (interference hedgehog)
- Ino80 (INO80 complex subunit)
- Inx2 (Innexin 2)
- Inx3 (Innexin 3)
- jing (jing)
- jumu (jumeau)
- klar (klarsicht)
- kug (kugelei)
- Mi-2 (Mi-2)
- N (Notch)
- nkd (naked cuticle)
- Nrx-IV (Neurexin IV)
- ogre (optic ganglion reduced)
- PlexA (Plexin A)
- PlexB (Plexin B)
- pod1 (pod1 coronin)
- pon (partner of numb)
- Psi (P-element somatic inhibitor)
- psq (pipsqueak)
- ptc (patched)
- pzg (putzig)
- robo2 (roundabout 2)
- rump (rumpelstiltskin)
- S (Star)
- sdk (sidekick)
- shg (shotgun)
- sinu (sinuous)
- Spt6 (Spt6)
- tkv (thickveins)
- Tollo (tollo)
- Top2 (Topoisomerase 2)
- trn (tartan)
- uif (uninflatable)
- wg (wingless)
- Wnt5 (Wnt oncogene analog 5)
- XNP (XNP)
